Organism: Mus musculus
Source: miEAA, GO Annotations indirect mature

microRNAs (7):
mmu-miR-149-5p, mmu-miR-181a-5p, mmu-miR-301b-3p, mmu-miR-30e-5p, mmu-miR-324-3p, mmu-miR-425-5p, mmu-miR-7b-5p

microRNA set: negative regulation of extracellular matrix assembly (GO:1901202)
